regulation of feeding behavior (GO:0060259)
Homo sapiens, miEAA, GO Annotations indirect mature

microRNAs (93):
- hsa-let-7a-5p
- hsa-let-7c-5p
- hsa-let-7e-5p
- hsa-miR-106a-5p
- hsa-miR-106b-5p
- hsa-miR-1178-3p
- hsa-miR-1181
- hsa-miR-1234-3p
- hsa-miR-124-3p
- hsa-miR-124-5p
- hsa-miR-125a-5p
- hsa-miR-125b-5p
- hsa-miR-1288-5p
- hsa-miR-130b-3p
- hsa-miR-138-2-3p
- hsa-miR-148a-3p
- hsa-miR-155-5p
- hsa-miR-17-5p
- hsa-miR-181a-5p
- hsa-miR-200a-3p
- hsa-miR-200c-3p
- hsa-miR-208a-3p
- hsa-miR-208b-3p
- hsa-miR-20a-5p
- hsa-miR-20b-5p
- hsa-miR-21-3p
- hsa-miR-21-5p
- hsa-miR-223-3p
- hsa-miR-23a-3p
- hsa-miR-26b-5p
- hsa-miR-29b-1-5p
- hsa-miR-29b-3p
- hsa-miR-3199
- hsa-miR-323a-3p
- hsa-miR-330-3p
- hsa-miR-335-5p
- hsa-miR-337-3p
- hsa-miR-340-5p
- hsa-miR-3617-5p
- hsa-miR-3658
- hsa-miR-365a-5p
- hsa-miR-365b-5p
- hsa-miR-371b-3p
- hsa-miR-375-3p
- hsa-miR-410-5p
- hsa-miR-4270
- hsa-miR-4282
- hsa-miR-4438
- hsa-miR-4441
- hsa-miR-4516
- hsa-miR-4684-5p
- hsa-miR-4685-5p
- hsa-miR-4720-3p
- hsa-miR-4768-5p
- hsa-miR-4778-3p
- hsa-miR-4804-3p
- hsa-miR-499a-5p
- hsa-miR-500b-3p
- hsa-miR-519a-3p
- hsa-miR-519d-3p
- hsa-miR-520c-3p
- hsa-miR-544a
- hsa-miR-548n
- hsa-miR-5581-3p
- hsa-miR-5681a
- hsa-miR-607
- hsa-miR-618
- hsa-miR-641
- hsa-miR-6754-5p
- hsa-miR-6760-5p
- hsa-miR-6762-3p
- hsa-miR-6789-3p
- hsa-miR-6807-5p
- hsa-miR-6809-3p
- hsa-miR-6833-3p
- hsa-miR-6837-5p
- hsa-miR-6845-3p
- hsa-miR-6871-3p
- hsa-miR-6872-3p
- hsa-miR-6875-3p
- hsa-miR-6878-5p
- hsa-miR-7110-3p
- hsa-miR-7113-5p
- hsa-miR-7151-3p
- hsa-miR-7158-5p
- hsa-miR-7856-5p
- hsa-miR-8052
- hsa-miR-874-3p
- hsa-miR-877-3p
- hsa-miR-877-5p
- hsa-miR-922
- hsa-miR-92a-3p
- hsa-miR-93-5p
